Organism: Homo sapiens
Source: DGIdb

Targets (7):
- CYP2D6 (cytochrome P450 family 2 subfamily D member 6 (gene/pseudogene)): PharmGKB
- HCN1 (hyperpolarization activated cyclic nucleotide gated potassium channel 1): PharmGKB
- ICA1 (islet cell autoantigen 1): PharmGKB
- RFPL4B (ret finger protein like 4B): PharmGKB
- RGL4 (ral guanine nucleotide dissociation stimulator like 4): PharmGKB
- SLC22A1 (solute carrier family 22 member 1): PharmGKB
- SULT1A3 (sulfotransferase family 1A member 3): PharmGKB

Compound: DESMETRAMADOL
